# dense core granule priming

Organism: Gallus gallus
Source: Gene Ontology annotations
Aspect: biological process
Evidence codes: IBA biological aspect of ancestor

A process that converts unprimed dense core granules (DCVs) to a pool of primed vesicles that are capable of fusing with the plasma membrane (fusion-competent) and thereby releasing their contents. Priming typically occurs after docking.

Genes annotated directly (3):
- A0A8V0Y343: involved in, IBA
- LOC415414 (unc-13-like): involved in, IBA
- UNC13A (unc-13 homolog A): involved in, IBA

Identifier: GO:0061789
Synonyms: dense core vesicle priming; large dense-core vesicle priming; LDCV priming
Parent terms: is a protein-containing complex assembly; is a exocytic process; part of dense core granule exocytosis
